Organism: Homo sapiens
Source: DISEASES (Jensen lab), knowledge channel; confidence from 1 to 5

Genes annotated directly: confidence 4, UniProtKB-KW (33):
- ANOS1 (anosmin 1)
- CHD7 (chromodomain helicase DNA binding protein 7)
- CPE (carboxypeptidase E)
- DMXL2 (Dmx like 2)
- DUSP6 (dual specificity phosphatase 6)
- FEZF1 (FEZ family zinc finger 1)
- FGF17 (fibroblast growth factor 17)
- FGF8 (fibroblast growth factor 8)
- FGFR1 (fibroblast growth factor receptor 1)
- FLRT3 (fibronectin leucine rich transmembrane protein 3)
- FSHB (follicle stimulating hormone subunit beta)
- GNRH1 (gonadotropin releasing hormone 1)
- GNRHR (gonadotropin releasing hormone receptor)
- HS6ST1 (heparan sulfate 6-O-sulfotransferase 1)
- IL17RD (interleukin 17 receptor D)
- KISS1 (KiSS-1 metastasis suppressor)
- KISS1R (KISS1 receptor)
- LHB (luteinizing hormone subunit beta)
- NDNF (neuron derived neurotrophic factor)
- NHLH2 (nescient helix-loop-helix 2)
- NSMF (NMDA receptor synaptonuclear signaling and neuronal migration factor)
- PNPLA6 (patatin like domain 6, lysophospholipase)
- PRDM13 (PR/SET domain 13)
- PROK2 (prokineticin 2)
- PROKR2 (prokineticin receptor 2)
- RNF216 (ring finger protein 216)
- SEMA3A (semaphorin 3A)
- SMCHD1 (structural maintenance of chromosomes flexible hinge domain containing 1)
- SPRY4 (sprouty RTK signaling antagonist 4)
- TAC3 (tachykinin precursor 3)
- TACR3 (tachykinin receptor 3)
- TCF12 (transcription factor 12)
- WDR11 (WD repeat domain 11)

Term: Klinefelter syndrome
A chromosomal duplication syndrome that is characterized by infertility and that has material basis in an extra X chromosome in cells in men.
Identifier: DOID:1921
Synonyms: 47, XXY; 48,XXYY syndrome; 49,XXXXY Syndrome; Hypogonadotropic Hypogonadism; Klinefelter's syndrome; Klinefelters syndrome
Parent terms: is a chromosomal duplication syndrome; is a hypogonadism; is a syndrome; is a Sex Chromosome Disorders of Sex Development
